long QT syndrome 11
Xenopus laevis, Alliance of Genome Resources disease annotations

A long QT syndrome that has material basis in dominant inheritance of mutation in the AKAP9 gene on chromosome 7q21.2.

Identifier: DOID:0110652
Synonyms: AKAP9-RELATED CONDITION; LQT11
Parent terms: is a autosomal dominant disease; is a long QT syndrome
Evidence codes: IEA electronic annotation

Associated genes (2):
- akap9.L (A-kinase anchoring protein 9 L homeolog): implicated via orthology, IEA based on AKAP9 (Hsa)
- akap9.S (A-kinase anchoring protein 9 S homeolog): implicated via orthology, IEA based on AKAP9 (Hsa)
